Organism: Homo sapiens
Source: Probes & Drugs

Targets (11):
- ALDH1A1 (aldehyde dehydrogenase 1 family member A1): biochemical pActivity 4.8
- FBXO3 (F-box protein 3): biochemical pActivity 5.85
- FTL (ferritin light chain): biochemical pActivity 4.65
- HTT (huntingtin): biochemical pActivity 5.3
- KDM4E (lysine demethylase 4E): biochemical pActivity 4.6
- KMT2A (lysine methyltransferase 2A): biochemical pActivity 5.4
- LMNA (lamin A/C): biochemical pActivity 5.5
- MEN1 (menin 1): biochemical pActivity 5.4
- RECQL (RecQ like helicase): biochemical pActivity 5.15
- RGS12 (regulator of G protein signaling 12): biochemical pActivity 4.95
- RORC (RAR related orphan receptor C): biochemical pActivity 5.05

Compound: MMV009085
